Gene list: bak1
Species: Homo sapiens
Database: Harmonizome dataset GeneRIF Biological Term Annotations
Description: BCL2-antagonist/killer 1. The protein encoded by this gene belongs to the BCL2 protein family. BCL2 family members form oligomers or heterodimers and act as anti- or pro-apoptotic regulators that are involved in a wide variety of cellular activities. This protein localizes to mitochondria, and functions to induce apoptosis. It interacts with and accelerates the opening of the mitochondrial voltage-dependent anion channel, which leads to a loss in membrane potential and the release of cytochrome c. This protein also interacts with the tumor suppressor P53 after exposure to cell stress. [provided by RefSeq, Jul 2008] (NCBI Entrez Gene Database, 578)
Set type: biological term
Association: gene-biological term associations from literature-supported statements describing functions of genes
Measurement: association by literature curation

Genes (11):
BAK1, BIRC5, CLPTM1L, DMRT1, KITLG, MCL1, MIR125B1, MIR125B2, MIR150, POU5F1, TERT
